mmu-miR-223
Mus musculus, miRecords validated targets

Validated targets (2):
- Mef2c (myocyte enhancer factor 2C): PMID 18278031
- Rc3h1 (RING CCCH (C3H) domains 1): PMID 22043014
